pancytopenia
Mus musculus (genes given as human orthologs), Harmonizome dataset MPO Gene-Phenotype Associations

Link: http://www.informatics.jax.org/searches/Phat.cgi?id=MP:0005152
Set type: phenotype
Association: gene-phenotype associations from phenotyping studies of knockout mice
Measurement: association by various assays depending on phenotype

Genes (15):
RAD50, SIPA1, RPL27A, TINF2, STX11, INHA, PRKDC, PRF1, ATR, ZFP36L2, TP53, ALAS2, RAB27A, SSBP2, VEGFA
